# negative regulation of NLRP3 inflammasome complex assembly

Organism: Mus musculus
Source: Gene Ontology annotations
Aspect: biological process
Evidence codes: IDA direct assay; IEA electronic annotation; IMP mutant phenotype; ISO sequence orthology; ISS sequence or structural similarity

Any process that stops, prevents or reduces the frequency, rate or extent of NLRP3 inflammasome complex assembly.

Genes annotated directly (16):
- Zdhhc12 (zinc finger, DHHC domain containing 12): involved in, ISS; IEA; ISO
- Irgm1 (immunity-related GTPase family M member 1): involved in, IDA PMID:30612879; ISO
- Fbxl2 (F-box and leucine-rich repeat protein 2): involved in, ISS; IEA; ISO
- Igtp (interferon gamma induced GTPase): involved in, ISO
- Mefv (Mediterranean fever): involved in, ISS; ISO
- Trim30a (tripartite motif-containing 30A): involved in, IMP PMID:21048113
- Trim31 (tripartite motif-containing 31): involved in, IDA PMID:27929086; ISO
- Fam120a (family with sequence similarity 120, member A): involved in, ISS; IEA; ISO
- Csnk1a1 (casein kinase 1, alpha 1): involved in, IDA PMID:34615873
- Sirt2 (sirtuin 2): acts upstream of or within, IMP (occurs in macrophage; negatively regulates NLRP3 inflammasome complex assembly) PMID:23502856
- Lamp2 (lysosomal-associated membrane protein 2): involved in, ISO
- Nlrc3 (NLR family, CARD domain containing 3): involved in, ISS; ISO
- Abhd8 (abhydrolase domain containing 8): involved in, IMP PMID:39225180; IEA; ISO
- Irgm2 (immunity-related GTPase family M member 2): involved in, ISO
- Trem2 (triggering receptor expressed on myeloid cells 2): acts upstream of or within, IMP (occurs in macrophage; part of defense response to Gram-negative bacterium; occurs in cornea) PMID:29887864; ISO | involved in, IEA
- Hspa8 (heat shock protein family A (Hsp70) member 8): acts upstream of or within, ISO | involved in, ISO

Genes annotated directly: involved in, IEA; ISO (4):
Abhd17a, Cptp, Trim65, Znfx1

Identifier: GO:1900226
Synonyms: down regulation of NALP3 inflammasome complex assembly; down regulation of NLRP3 inflammasome complex assembly; down-regulation of NALP3 inflammasome complex assembly; down-regulation of NLRP3 inflammasome complex assembly; downregulation of NALP3 inflammasome complex assembly; downregulation of NLRP3 inflammasome complex assembly
Parent terms: is a negative regulation of protein-containing complex assembly; is a regulation of NLRP3 inflammasome complex assembly; part of negative regulation of inflammasome-mediated signaling pathway
Regulates: negatively regulates NLRP3 inflammasome complex assembly
